# BW723C86

Organism: Homo sapiens
Source: DGIdb

Targets (5):
- ATXN2 (ataxin 2): DTC
- HTR2A (5-hydroxytryptamine receptor 2A): agonist; GuideToPharmacology
- HTR2B (5-hydroxytryptamine receptor 2B): agonist; GuideToPharmacology
- HTR2C (5-hydroxytryptamine receptor 2C): agonist; GuideToPharmacology
- MTOR (mechanistic target of rapamycin kinase): DTC
